# Voltage-gated potassium channel - alpha subunits (KV-A)

Organism: Drosophila melanogaster
Source: FlyBase gene groups

Members (9):
eag, Elk, KCNQ, sei, Sh, Shab, Shal, Shaw, Shawl

Identifier: FBgg0000499
Parent terms: subgroup of Voltage-gated potassium channel subunits (KV)
